regulation of hematopoietic stem cell differentiation (GO:1902036)
Danio rerio, FishEnrichr library GO Biological Process 2018

Set type: genes annotated to a Gene Ontology biological process

Genes (26):
- adora2b (adenosine A2b receptor)
- bloc1s2 (biogenesis of lysosomal organelles complex 1 subunit 2)
- cdca7a (cell division cycle associated 7a)
- crhb (corticotropin releasing hormone b)
- ddx46 (DEAD-box helicase 46)
- dld (deltaD)
- dnmt3bb
- f11r.1 (F11 receptor, tandem duplicate 1)
- f2r (coagulation factor II thrombin receptor)
- fgf10a (fibroblast growth factor 10a)
- fgfr2 (fibroblast growth factor receptor 2)
- fgfr3 (fibroblast growth factor receptor 3)
- fgfr4 (fibroblast growth factor receptor 4)
- irf7 (interferon regulatory factor 7)
- mettl3 (methyltransferase like 3)
- nelfb (negative elongation factor complex member B)
- nelfe (negative elongation factor complex member E)
- nr3c1 (nuclear receptor subfamily 3, group C, member 1 (glucocorticoid receptor))
- pomca (proopiomelanocortin a)
- pomcb (proopiomelanocortin b)
- supt5h (SPT5 homolog, DSIF elongation factor subunit)
- tph1a (tryptophan hydroxylase 1 (tryptophan 5-monooxygenase) a)
- tph1b (tryptophan hydroxylase 1b)
- tph2 (tryptophan hydroxylase 2 (tryptophan 5-monooxygenase))
- wnt16 (wingless-type MMTV integration site family, member 16)
- ythdf2 (YTH N6-methyladenosine RNA binding protein F2)
